snRNA transcription by RNA polymerase II
Xenopus tropicalis, Gene Ontology annotations

The synthesis of small nuclear RNA (snRNA) from a DNA template by RNA Polymerase II (Pol II), originating at a Pol II promoter.

Identifier: GO:0042795
Synonyms: snRNA transcription from Pol II promoter; snRNA transcription from RNA polymerase II promoter
Parent terms: is a transcription by RNA polymerase II; is a snRNA transcription
Aspect: biological process
Evidence codes: IBA biological aspect of ancestor; IEA electronic annotation

Genes annotated directly (1):
- ell2 (elongation factor, RNA polymerase II 2): acts upstream of or within, IEA | involved in, IBA

Genes annotated directly: involved in, IBA (8):
- ell (elongation factor RNA polymerase II)
- ell3 (elongation factor RNA polymerase II-like 3)
- ice1 (interactor of little elongation complex ELL subunit 1)
- ice2 (interactor of little elongation complex ELL subunit 2)
- ocel1.2 (occludin/ELL domain containing 1 gene 2)
- snapc1 (small nuclear RNA activating complex polypeptide 1)
- snapc3 (small nuclear RNA activating complex polypeptide 3)
- snapc4 (small nuclear RNA activating complex polypeptide 4)
